Organism: Homo sapiens
Source: Enrichr library BioPlex 2017
Set type: proteins that physically interact with the named protein or belong to its complex
Resource: http://bioplex.hms.harvard.edu/

Genes (10):
- CLP1 (cleavage factor polyribonucleotide kinase subunit 1)
- GREB1L (GREB1 like retinoic acid receptor coactivator)
- RTBDN (retbindin)
- SFSWAP (splicing factor SWAP)
- TMED8 (transmembrane p24 trafficking protein family member 8)
- TSEN15 (tRNA splicing endonuclease subunit 15)
- TSEN34 (tRNA splicing endonuclease subunit 34)
- TSEN54 (tRNA splicing endonuclease subunit 54)
- XPC (XPC complex subunit, DNA damage recognition and repair factor)
- ZNRF1 (zinc and ring finger 1)

Gene list: TSEN2
